GO term: granulocyte macrophage colony-stimulating factor receptor complex
Species: Gallus gallus
Database: Gene Ontology annotations
Description: The heterodimeric receptor for granulocyte macrophage colony-stimulating factor.
Identifier: GO:0030526
Synonyms: GM-CSF receptor complex; granulocyte macrophage colony stimulating factor receptor complex
Parent terms: is a plasma membrane signaling receptor complex
Aspect: cellular component
Evidence codes: IEA electronic annotation

Genes annotated directly (1):
- JAK2 (Janus kinase 2): part of, IEA
